Organism: Rattus norvegicus
Source: Rat Genome Database disease ontology annotations
Evidence codes: ISO sequence orthology

Genes annotated directly (1):
- Gdf5 (growth differentiation factor 5): ISO from CTD; ISO from OMIM; ISO from ClinVar PMID:25741868

Disease: multiple synostoses syndrome 2
A multiple synostoses syndrome that is characterized by progressive joint fusions of the fingers, wrists, ankles, and cervical spine; characteristic facies, including a broad hemicylindrical nose; and progressive conductive hearing loss and that has material basis in heterozygous mutation in the GDF5 gene on chromosome 20q11.
Identifier: DOID:0081318
Synonyms: SYNS2
Parent terms: is a multiple synostoses syndrome
